Organism: Mus musculus
Source: miEAA, GO Annotations indirect mature

microRNAs (3):
mmu-miR-224-5p mmu-miR-466q mmu-miR-377-3p

microRNA set: erythropoietin receptor binding (GO:0005128)
